GO term: amine metabolic process
Species: Bos taurus
Database: Gene Ontology annotations
Description: The chemical reactions and pathways involving any organic compound that is weakly basic in character and contains an amino or a substituted amino group. Amines are called primary, secondary, or tertiary according to whether one, two, or three carbon atoms are attached to the nitrogen atom.
Identifier: GO:0009308
Synonyms: amine metabolism; cellular amine metabolic process
Parent terms: is a metabolic process
Child terms with annotated genes: biogenic amine metabolic process (27); ethanolamine metabolic process (1); amine biosynthetic process (16); amine catabolic process (10)
Aspect: biological process
Evidence codes: IBA biological aspect of ancestor; IEA electronic annotation; ISS sequence or structural similarity; TAS traceable author statement

Genes annotated directly (6):
- AOC1 (amine oxidase copper containing 1): involved in, IEA
- AOC2 (amine oxidase copper containing 2): involved in, IEA; IBA
- AOC3 (amine oxidase copper containing 3): involved in, IEA; IBA; ISS PMID:9653080
- LOC100138645 (primary amine oxidase, liver isozyme): involved in, IEA
- O46406: involved in, IEA; IBA
- SAO (amine oxidase, copper containing 3): involved in, TAS PMID:8972912; IEA; IBA

Further genes annotated to more specific terms (28):
SAT2, AMD1, COMT, PAOX, DBH, AZIN2, SMS, INSM1, SMOX, F1MXF0, GATA3, SLC1A1, TOMT, MAOB, EDNRA, MAOA, TH, SRM, DDC, PNMT, SAT1, GDE1, SULT1A1, DHPS, AZIN1,
HDC, HNMT, ODC1
